# GO0017046 peptide hormone binding

Organism: Homo sapiens
Source: miEAA, miRWalk GO mature

microRNAs (20):
- hsa-miR-30a-5p
- hsa-miR-484
- hsa-miR-16-5p
- hsa-miR-1-3p
- hsa-miR-877-5p
- hsa-miR-98-5p
- hsa-miR-19b-3p
- hsa-miR-26b-5p
- hsa-miR-197-3p
- hsa-miR-186-5p
- hsa-miR-31-3p
- hsa-miR-124-3p
- hsa-miR-148a-3p
- hsa-miR-181a-5p
- hsa-miR-320a-3p
- hsa-miR-10b-5p
- hsa-miR-335-5p
- hsa-miR-148b-3p
- hsa-miR-130b-3p
- hsa-miR-130a-3p
